Vesicle
Homo sapiens, Harmonizome dataset COMPARTMENTS Experimental Protein Localization Evidence Scores 2025

Any small, fluid-filled, spherical organelle enclosed by membrane or protein. (Gene Ontology, GO_0031982)

Link: http://purl.obolibrary.org/obo/GO_0031982
Set type: cellular component
Association: protein-cellular component associations by integrating evidence from experimental studies
Measurement: association by data aggregation

Genes (1000):
ABCD3 EIF4ENIF1 ANKRD2 TFG FUT4 ACAA1 TFRC SNX1 CLTA PLCH1 AP2B1 FAAP24 PSMD6 RANBP6 VPS26A SFXN4 RAB11FIP1 HFM1 PEX14 OXR1 METAP1D PICALM GPRC5A WDTC1 LSM14B
GRN FYN GTPBP2 KCNG1 STX16 SEC23IP MARVELD3 GIGYF1 VTI1B GLYAT HSD17B4 CCDC146 CTSA CCN2 HGS JAG2 MIA3 ZNF266 DYRK4 AXIN1 TIPRL SFTPA2 AGPS ADAM19 TSLIG3A
CALB1 BPIFB2 UBE3D CD83 FAF2 ITIH1 LIMD2 S100A4 CAAP1 CD63 HDHD2 JRKL SLC26A2 SHROOM1 BZW1 DPY19L4 SEC24C STIM2 HIP1 MITD1 VPS37A GAD1 PPP1R21 TRAPPC14 TREM2
ZNF638 NEURL1B COL14A1 CITED4 COL5A1 MAP4K2 SNX2 NME6 PLIN1 ADHFE1 SPOPL FGD6 SLC9A7 TNPO3 CCN3 PMM1 MYO5B KLHL38 GARNL3 WDR46 TMEM181 PIP4K2C GFRA2 INHBE GLI1
CAVIN1 ACBD5 EDA PUSL1 RNF157 CTSZ CAV2 ZNF644 ARHGEF25 RSU1 P4HA2 NSDHL CALCOCO2 SMYD3 EPN2 MTFR2 FTO TSPAN14 SAE1 ETFB HECTD4 ACOX3 ABCD2 TRAF3IP3 VPS26B
SNX8 RAB12 BICD1 PHLPP2 ITPRIP LAMTOR4 ERGIC1 STK11IP GAK PDXDC1 SP2 CTSB RALY SNX17 AMBRA1 JTB DRC5 AMACR DPP7 CLIP4 SLC45A3 ARCN1 YBX1 FZD9 UBTD1
ZFAT ACOT8 RAB11FIP2 WDR83 CEP63 CLOCK CDH12 GRK4 LLGL1 VPS37D LOXL4 DERL3 COLGALT1 LURAP1 TMEM234 ZPR1 TMEM106B C1QTNF12 NELFCD MEF2C ZFYVE16 RAB11FIP5 ZDHHC13 KASH5 USPL1
TMEM25 EDC3 TIPIN WAPL CALM1 RASA2 VWA8 ENTPD4 CNPY4 VPS35 EXOC2 TMC7 GFPT2 ESPN COL8A1 IQCC BTK ARV1 COL4A2 TMEM231 METTL6 GRK2 RAB11FIP3 CHTOP SLC7A5
TNRC6A CLINT1 TLCD2 RBM6 SIAE ATP23 SEMA4D EIF4G1 AGA MANSC1 ARFGAP1 ACOX1 UPP2 IRF2BP1 MUC1 PIGQ ARFIP1 PECR TMEM164 WNT2 MSMP TPD52L2 ANAPC1 PATL1 COMT
AUP1 TRIM50 SLC12A4 EEA1 KIAA1328 WDR48 COL21A1 ZC3H10 EREG ZNF132 ANKRD13B DDX6 PORCN SAYSD1 GPR174 RAB7A IQSEC1 APOA1 DGKD AGFG1 MYL6B EPHX4 DOLPP1 IRAK3 TMTC4
LNX2 PLIN3 ATP11A ARHGEF3 NYAP1 PITPNM2 RRAGC SLC25A17 PRR15 PTPRN2 ITPR1 SPA17 F3 POLG2 VCAN CEMIP2 TMEM131L SMIM29 SHLD1 STPG3 SPATC1L TMEM131 EVI5 SCAMP2 ECI2
TRUB1 GRHL1 POLDIP3 HEATR4 RAB30 UBL4A DIDO1 NCS1 ZDHHC20 LUZP1 SHISA2 INTS11 GLRX2 MRPL17 PODXL LMX1A SAMD9 XPO1 SMU1 FAM78A PRIM1 NIF3L1 HAVCR1 CSNK1G2 UBIAD1
TBXAS1 PIGP MAN1B1 ATP13A1 MEX3C GSTK1 ST3GAL2 KCNQ5 APLP2 ARMH3 P4HA1 RPS6KC1 KIAA1143 EIF5A2 LSM1 PSMB10 NTAQ1 PBXIP1 SMARCA2 SQLE CLEC16A AASS CDPF1 OAZ1 ZMIZ1
PREX1 DUSP22 MRPS24 SYTL3 CTDSPL STAP1 TTC4 TOB1 LCMT2 SEMA3A MYOF SLC12A6 GKN1 PROC HEXIM1 EIF2B3 VWCE DRAM2 ZNF574 SLC38A9 ZGLP1 SCRN3 MTA3 TRIM33 GSPT1
AP1G1 XKR4 CDKL3 CMTM4 AP2A2 PACRGL GPC4 DNAJC16 RABGGTB ZP4 QRSL1 BAAT SNX6 RUNDC3A TRMT61B FBXL2 ARHGAP1 DTX4 GPR180 PRRC1 GUCY1B1 CLTC ADAM10 SLC38A5 ZFP90
ZNF81 IGFBP3 ABCG1 CTNS HMOX2 RPTOR SMUG1 P3H1 SAMD11 NUP35 SYCP2 DMPK NOP53 RUNX1 PDZK1 RCN3 RSPH3 BCCIP CCDC32 CALCOCO1 KIAA1586 RUVBL1 TAF1A CDC42SE2 MUC3B
VPS9D1 HBP1 SARNP TCEA3 CSK IGF2R EIF4E RNF6 UNK CSTF2T GOLGA4 DNM1L IL13RA1 SLC4A1AP ERGIC2 GCNT3 ZNF302 SLC7A6 KRIT1 CRADD TSLIG3B RAB5C TMSB4X NUS1 KCNF1
EPS15L1 GTSE1 LLGL2 INSR RPIA PRKG1 ITPKA SEC31A BARD1 CLNK PPP6R2 PAIP2 RPRD2 MANBA GRM1 ABCA1 PRDM10 SLC35B3 NECAP1 TGFBR1 TDRD5 WDR54 EML2 ARHGAP30 SIKE1
EPB41 COLGALT2 ATXN7L2 ERV3-1 LOC102724560 PTX3 AACS PPP1R15A ESPL1 BRD10 NAA35 TMEM41B PLEK2 CNTN1 SCAMP4 WASHC3 CFAP157 COL1A1 CCDC182 CKAP2L MCM3 FAM219A GPBP1 TTC33 PPP5C
SOS2 DIAPH2 DCP2 DSCAM PROCA1 PTAFR GSTM2 IGF2 RFC3 CLTB FGFR2 SAAL1 PHC3 PHAX SAFB2 HSD17B13 RFX1 JMJD4 CPQ ABHD2 SHISA3 SLC25A25 TMEM184C COL25A1 TRAF3IP2
REPS1 GFRA3 IQGAP2 TEP1 MRPL50 MEF2D PHOSPHO2 TRIM44 MBNL3 AGK USP40 MTA1 TOX4 RGMA RANBP17 RUFY1 CAMLG CHMP2A FSTL1 DLC1 BCO2 YIPF4 MAF1 ANLN TAF5
USP5 ZNF148 EXOC7 DAG1 PPP3CC PPA1 LSM4 SLC38A2 CTSS LY96 MAML1 MRAS LHFPL2 CNTF AP2A1 APBA3 DTWD1 ZMYND19 SLC27A4 RBSN TPK1 GALNT8 IQSEC2 PGBD2 STX7
B3GALNT1 PEX13 AP1M2 ZNF37A SEC23A SEC23B URM1 SPOCK1 ATP6V1B2 IFIT2 CCDC14 PHKA1 RNF144A RBMS3 GYG1 SYT13 CNIH1 MAN1C1 REX1BD MSH6 ZFHX3 IPO5 SOCS6 NCAN DEPP1
BMAL1 SIRT7 GGA1 TMEM165 SYT4 SMPD2 GPC6 EDC4 NCOA6 LRP2 AADAT SLC22A23 CKAP4 TAGLN3 ITM2B ZNF540 VPS29 CGRRF1 TFAP2B AK8 PDGFA SLIT2 PLA2G15 TMEM39A YIF1A
SLC43A1 SLC44A2 SEC24B DCP1B ZNF613 LAMC1 PRICKLE2 L3HYPDH LDHA COL4A1 PTOV1 DNMT3B SNX22 DMTF1 IL31RA ARHGAP9 CDK9 FBXW11 GZMB CHEK1 SAMD10 FOXK2 POU2F1 LAMA5 RAB3D
ELFN2 PLPP6 NECTIN4 PHB1 SLX9 CELF2 SPNS1 RSBN1 MVB12A CSRNP1 ZNF326 ATP7A COPS2 STK4 TBC1D8 BAG6 GSK3A PELI3 ZNF213 RAB29 MMP2 SMYD4 SZT2 ZSWIM1 INPP1
ATP8B4 ZNF710 SRFBP1 COG7 SLC6A15 ZNF133 AGPAT4 VAMP7 ANKRD29 PIGG TP73 PHACTR2 POLN ADAT1 PXMP4 DACT3 LMNB2 PIK3R4 POLE2 NUDT5 SQSTM1 MRPL55 ELMO1 BLOC1S4 NFE2L3
SLC22A14 AHNAK SNX21 NCLN OXLD1 KIAA1614 MFSD8 SPTAN1 ALDH3A1 AFTPH PRKAR2A GPNMB ASPSCR1 CA13 ZNF614 MIB1 CDC5L BYSL DNAI1 CSTF1 TRIM69 GLIPR2 DAB2 MAPK8IP3 GPR17
SNX16 TRAF7 PLD5 NECAB2 SNRK CTSF KLF5 EPS15 TRIM65 PRRC2A ITGAE FIGN PLTP ZCCHC17 NIT1 HECW2 ZNF891 EMC1 CPSF2 SMARCD1 VBP1 TACSTD2 RNF26 SOCS4 GRIPAP1
TOR1AIP2 LAMTOR1 CC2D1B KIN PSME3IP1 NHERF1 UPP1 ATXN7L3 DTL PAXIP1 VAV1 ITSN2 RNF149 ACRBP EXOC6 CFAP54 MPP4 EIF1AD CDK19 ASPN SNX3 PEX19 NXPE3 MAD2L1BP MAK16
MRPL34 MOSPD1 ABHD3 DENND4C ATP6V1A GOLGA1 ATF4 NACC1 CHPF ZNF569 RTCB SBNO1 COPB1 CUL1 PLK4 PALM E2F3 GAPDH CLCC1 SETDB1 UPF3A FMNL3 PHGDH STAM2 PRCC
HDAC1 ALYREF NOP16 BSDC1 ITGA7 CPEB4 TP53I3 SYT2 ANKFY1 FKBP10 PLA2G7 SLC35F6 AZIN1 RFFL ALDH1B1 STARD3NL UBA6 UBA5 VWF PMAIP1 HERC2 PCDH17 TMED2 SH3BGRL POLR3H
ZFPM1 HSD17B11 PLCG2 AP4B1 TGFA NSUN7 HILPDA KCNK1 PODXL2 GAL3ST1 GULP1 NUFIP2 PTPRZ1 NDFIP2 GNG2 DNAJC22 GSAP B4GAT1 BAG5 NAP1L3 IPO9 PLOD1 MTHFSD ARMCX4 CD82
PTPN9 KCTD8 ZFP36 PPIP5K2 CLASP1 MMRN2 NRSN2 CYSRT1 DZIP3 STEAP2 ZNF260 VLDLR PBX4 RNF135 TUFT1 TMEM129 SLC35B2 SEC24D FAM89A PKN3 DNASE1 GPR183 COX16 SDF2 CA4
MYD88 SLC39A3 RET SLC20A1 DIRAS3 CROT SLC30A2 TYRP1 HSD3B7 SLC15A3 FYRD1 OSBPL8 IFT172 BCS1L RAB14 TMEM248 SPINK4 ANKRD26 CD276 SCCPDH SLC6A3 PIGU TAOK1 SLC22A15 ZDHHC17
IZUMO4 CHORDC1 STAM GUSB FAM43A HMCN2 RABEP1 RABEPK JAZF1 ARHGEF33 PCBP1 DESI2 SART3 GLI3 ST3GAL3 IGF1R ARHGAP15 HID1 PNPLA2 CDC42BPA UNC80 SYT14 ARMC8 IFNGR1 FAM220A
TRPC1 BTBD3 JCAD FCSK SLC66A1 PTGR3 CCDC190 PLPP5 SHOC1 GCNA PTK2 LBX2 CIC FBXO43 FAM13A ARL14EP THOC3 ZMAT2 CDK5RAP3 CAPN5 MISP VDAC2 STN1 PPHLN1 ARTN
IFI30 AURKAIP1 ECHDC3 TGFB3 SH3BP5L PLAGL1 YWHAG PRUNE2 CEBPZ EVA1A ZNHIT3 ABHD5 IFT38 UBR1 GPRC5B CD68 RAB20 KMT2E FAM177A1 THAP7 LAMTOR2 SLF2 PCDHB11 ZNF526 MMP7
SENP8 PRICKLE4 PCOLCE INTS13 BEND7 ALPK2 TRIM7 FBXO46 AKAP9 HIP1R TSPAN12 NUP62 CTSH PLD3 FOXM1 SFRP5 MTPAP LAPTM4B GRB10 RFX3 TM9SF3 TMEM150A PDGFRB C4BPB NPL
PLEKHM3 TUSC2 SFMBT2 TRA2A LIPT2 LITAF SLC30A1 ATXN1 SIX5 ATG2A RRAGA RRAGB ZG16B TBC1D9 C1QC DECR2 YIPF6 HAT1 TMT1B TRIM8 NFS1 CABLES2 POGK LRIG1 PKN2
